Disease: developmental and epileptic encephalopathy 112
Species: Xenopus tropicalis
Database: Alliance of Genome Resources disease annotations
Description: A developmental and epileptic encephalopathy that is characterized by a wide range of seizure types, including focal and generalized seizures and that has material basis in heterozygous mutation in the KCNH5 gene on chromosome 14q23.
Identifier: DOID:0051084
Synonyms: DEE112; KCNH5-related disorder
Parent terms: is a autosomal dominant disease; is a developmental and epileptic encephalopathy
Evidence codes: IEA electronic annotation

Associated genes (1):
- kcnh5 (potassium voltage-gated channel subfamily H member 5): implicated via orthology, IEA based on KCNH5 (Hsa)
